Organism: Mus musculus
Source: Enrichr library MGI Mammalian Phenotype Level 4 2024
Set type: genes associated with a phenotype
Resource: http://www.informatics.jax.org/

Genes (26):
MORC2, Cebpb, Fbn2, Mapkapk2, Fgfr2, Phospho1, Lmx1b, Tgfb2, Twist1, Mllt3, Pnpt1, Runx3, Zfp521, P2rx4, Runx2, Cbfb, Cyp27b1, Lrrk1, Pbx1, Ifitm5, Pthlh, Atf4, Hoxa3, Duoxa2, Smpd3,
Ids

Set: Abnormal Clavicle Morphology MP:0005298
